Organism: Homo sapiens
Source: miEAA, miRPathDB GO Cellular component mature

microRNAs (16):
hsa-miR-6850-3p hsa-miR-6780b-5p hsa-miR-2110 hsa-miR-4436b-3p hsa-miR-3616-3p hsa-miR-30a-5p hsa-miR-4725-3p hsa-miR-1913 hsa-miR-7-5p hsa-miR-601 hsa-miR-324-3p hsa-miR-1-3p hsa-miR-155-5p hsa-miR-4271 hsa-miR-6165 hsa-miR-6810-5p

microRNA set: endoplasmic reticulum membrane
